GO term: medial cortex
Species: Candidozyma auris
Database: Gene Ontology annotations
Description: A medial cortical band overlaying the nucleus which acts as a landmark for contractile ring positioning and plays a role in cell cycle regulation.
Identifier: GO:0031097
Synonyms: medial ring
Parent terms: is a cell cortex region; part of cell division site
Child terms with annotated genes: medial cortex septin ring (5); medial cortical node (6)
Aspect: cellular component
Evidence codes: IEA electronic annotation

Genes annotated directly: located in, IEA (21):
B9J08_000485 B9J08_000492 B9J08_000561 B9J08_000587 B9J08_000790 B9J08_001311 B9J08_001340 B9J08_001432 B9J08_001463 B9J08_001636 B9J08_002203 B9J08_002611 B9J08_003359 B9J08_004138 B9J08_004653 B9J08_004902 B9J08_005213 B9J08_005249 B9J08_005346 RHO1 TAO3

Further genes annotated to more specific terms (6):
- B9J08_000354
- B9J08_000945
- B9J08_002323
- B9J08_002838
- B9J08_004935
- CDC10 (septin CDC10)
